MutLalpha complex
Candida albicans SC5314, Gene Ontology annotations

A heterodimer involved in the recognition of base-base and small insertion/deletion mismatches. In human the complex consists of two subunits, MLH1 and PMS2.

Identifier: GO:0032389
Synonyms: MLH1/PMS2 complex; MutL-alpha complex
Parent terms: is a mismatch repair complex; is a nuclear protein-containing complex
Aspect: cellular component
Evidence codes: IBA biological aspect of ancestor

Genes annotated directly (2):
- PMS1 (ATP-binding mismatch repair protein): part of, IBA
- MLH1 (mismatch repair ATPase): part of, IBA
